# mitotic recombination: increased

Organism: Saccharomyces cerevisiae S288C
Source: Saccharomyces Genome Database phenotype annotations

Measures of the rate of recombination or total recombination observed during the mitotic cell cycle.

Genes whose perturbation gives this phenotype (177):
- PET123: null, systematic mutation set, spontaneous direct-repeat hyper-recombination identified using a high-throughput replica-pinning tec PMID:32265288
- MID2: null, systematic mutation set, spontaneous direct-repeat hyper-recombination identified using a high-throughput replica-pinning tec PMID:32265288
- MSH2: null, classical genetics, spontaneous direct-repeat hyper-recombination, identified using classical patch and replica-plating  PMID:32265288; null, systematic mutation set, spontaneous direct-repeat hyper-recombination identified using a high-throughput replica-pinning tec PMID:32265288
- REC114: null, systematic mutation set, spontaneous direct-repeat hyper-recombination identified using a high-throughput replica-pinning tec PMID:32265288
- RAD5 (DNA helicase RAD5): overexpression, classical genetics PMID:31350889
- ECM11: null, homozygous diploid, competitive growth PMID:18085829
- RNH201: null, classical genetics, spontaneous direct-repeat hyper-recombination, identified using classical patch and replica-plating  PMID:32265288; null, systematic mutation set, spontaneous direct-repeat hyper-recombination identified using a high-throughput replica-pinning tec PMID:32265288
- TOM5: null, systematic mutation set, spontaneous direct-repeat hyper-recombination identified using a high-throughput replica-pinning tec PMID:32265288
- POL30: reduction of function, classical genetics PMID:18245822; reduction of function, homozygous diploid PMID:31451562
- SAC3: null, systematic mutation set, spontaneous direct-repeat hyper-recombination identified using a high-throughput replica-pinning tec PMID:32265288
- PNS1: null, systematic mutation set, spontaneous direct-repeat hyper-recombination identified using a high-throughput replica-pinning tec PMID:32265288
- CTK1: null, homozygous diploid, increased levels of PCR-mediated gene conversion PMID:19503795
- IRC15: null, homozygous diploid, large-scale survey PMID:18085829
- MDM1 (Mdm1p): null, systematic mutation set, spontaneous direct-repeat hyper-recombination identified using a high-throughput replica-pinning tec PMID:32265288
- CTF19: null, homozygous diploid, competitive growth PMID:18085829; null, homozygous diploid, large-scale survey PMID:18085829
- RRM3 (DNA helicase): null, homozygous diploid, competitive growth PMID:18085829; null, classical genetics, spontaneous direct-repeat hyper-recombination, identified using classical patch and replica-plating  PMID:32265288; null, systematic mutation set, spontaneous direct-repeat hyper-recombination identified using a high-throughput replica-pinning tec PMID:32265288
- COX16: null, homozygous diploid, competitive growth PMID:18085829; null, homozygous diploid, large-scale survey PMID:18085829
- KGD2: null, systematic mutation set, spontaneous direct-repeat hyper-recombination identified using a high-throughput replica-pinning tec PMID:32265288
- MSH6: null, classical genetics, spontaneous direct-repeat hyper-recombination, identified using classical patch and replica-plating  PMID:32265288
- NUP60: null, homozygous diploid, competitive growth PMID:18085829; null, homozygous diploid, large-scale survey PMID:18085829
- SUB2: null, classical genetics PMID:17960421
- NUP170: null, systematic mutation set, spontaneous direct-repeat hyper-recombination identified using a high-throughput replica-pinning tec PMID:32265288
- AHC1: null, homozygous diploid, competitive growth PMID:18085829
- NIT3: null, systematic mutation set, spontaneous direct-repeat hyper-recombination identified using a high-throughput replica-pinning tec PMID:32265288
- MCM1: conditional, homozygous diploid, semi-permissive temperature (30°C), ~90-fold increase in recombination between chrIII markers after 30 generations PMID:1421579
- YER188W: null, classical genetics, spontaneous direct-repeat hyper-recombination, identified using classical patch and replica-plating  PMID:32265288
- MME1: null, systematic mutation set, spontaneous direct-repeat hyper-recombination identified using a high-throughput replica-pinning tec PMID:32265288
- RAD59: null, homozygous diploid, competitive growth PMID:18085829
- HYR1: null, classical genetics, spontaneous direct-repeat hyper-recombination, identified using classical patch and replica-plating  PMID:32265288
- MGS1: null, classical genetics, spontaneous direct-repeat hyper-recombination, identified using classical patch and replica-plating  PMID:32265288
- PHM8: null, systematic mutation set, spontaneous direct-repeat hyper-recombination identified using a high-throughput replica-pinning tec PMID:32265288
- IME2: overexpression, classical genetics, overexpression in vegetative cells increases recombination PMID:2664470
- TSA1: null, classical genetics, spontaneous direct-repeat hyper-recombination, identified using classical patch and replica-plating  PMID:32265288; null, systematic mutation set, spontaneous direct-repeat hyper-recombination identified using a high-throughput replica-pinning tec PMID:32265288
- ARP8: null, systematic mutation set, spontaneous direct-repeat hyper-recombination identified using a high-throughput replica-pinning tec PMID:32265288
- ESC2: null, homozygous diploid, competitive growth PMID:18085829
- MNT2: null, systematic mutation set, spontaneous direct-repeat hyper-recombination identified using a high-throughput replica-pinning tec PMID:32265288
- YOR072W: null, systematic mutation set, spontaneous direct-repeat hyper-recombination identified using a high-throughput replica-pinning tec PMID:32265288
- YNL179C: null, systematic mutation set, spontaneous direct-repeat hyper-recombination identified using a high-throughput replica-pinning tec PMID:32265288
- ULS1: null, systematic mutation set, spontaneous direct-repeat hyper-recombination identified using a high-throughput replica-pinning tec PMID:32265288
- KIP1: null, systematic mutation set, spontaneous direct-repeat hyper-recombination identified using a high-throughput replica-pinning tec PMID:32265288
- IME1 (transcription factor IME1): overexpression, classical genetics, overexpression in vegetative cells increases recombination PMID:2664470
- PMS1: null, classical genetics, spontaneous direct-repeat hyper-recombination, identified using classical patch and replica-plating  PMID:32265288; null, systematic mutation set, spontaneous direct-repeat hyper-recombination identified using a high-throughput replica-pinning tec PMID:32265288
- YOR333C: null, systematic mutation set, spontaneous direct-repeat hyper-recombination identified using a high-throughput replica-pinning tec PMID:32265288
- NAT1: overexpression, classical genetics, elevated mitotic recombination frequency; 8-fold PMID:10454593
- WSS1 (metalloendopeptidase WSS1): null, homozygous diploid, competitive growth PMID:18085829
- YLR235C: null, classical genetics, spontaneous direct-repeat hyper-recombination, identified using classical patch and replica-plating  PMID:32265288; null, systematic mutation set, spontaneous direct-repeat hyper-recombination identified using a high-throughput replica-pinning tec PMID:32265288
- NPT1: null, classical genetics PMID:17482543
- SAW1: null, classical genetics, increased mitotic rDNA recombination PMID:18471978
- SGS1: null, homozygous diploid, competitive growth PMID:18085829; null, homozygous diploid, large-scale survey PMID:18085829; null, classical genetics, spontaneous direct-repeat hyper-recombination, identified using classical patch and replica-plating  PMID:32265288; 2 more
- HFI1: null, homozygous diploid, increased levels of PCR-mediated gene conversion PMID:19503795
- IRC9 (Irc9p): null, homozygous diploid, competitive growth PMID:18085829
- GET3: null, systematic mutation set, spontaneous direct-repeat hyper-recombination identified using a high-throughput replica-pinning tec PMID:32265288
- RFC2: overexpression, classical genetics, elevated mitotic recombination frequency; 6-fold PMID:10454593
- SWC4: null, classical genetics, null mutant displays increased homologous recombination at tDNA (28-fold), increased telomeric recom PMID:37230009
- YKL162C: null, systematic mutation set, spontaneous direct-repeat hyper-recombination identified using a high-throughput replica-pinning tec PMID:32265288
- THP1: null, classical genetics PMID:11139493
- PDR10: null, homozygous diploid, competitive growth PMID:18085829
- CVM2: null, systematic mutation set, spontaneous direct-repeat hyper-recombination identified using a high-throughput replica-pinning tec PMID:32265288
- PXP1 (putative indolepyruvate decarboxylase family protein): null, systematic mutation set, spontaneous direct-repeat hyper-recombination identified using a high-throughput replica-pinning tec PMID:32265288
- POL32: null, systematic mutation set, spontaneous direct-repeat hyper-recombination identified using a high-throughput replica-pinning tec PMID:32265288
- MCM4: conditional, homozygous diploid, reduced temperature (15°C) PMID:2044962
- CSM1: null, systematic mutation set, spontaneous direct-repeat hyper-recombination identified using a high-throughput replica-pinning tec PMID:32265288
- VMA11: null, classical genetics, spontaneous direct-repeat hyper-recombination, identified using classical patch and replica-plating  PMID:32265288
- PAC10: null, homozygous diploid, competitive growth PMID:18085829
- MLH1: null, homozygous diploid, competitive growth PMID:18085829; null, homozygous diploid, large-scale survey PMID:18085829; null, classical genetics, spontaneous direct-repeat hyper-recombination, identified using classical patch and replica-plating  PMID:32265288; 1 more
- MSN4: null, systematic mutation set, spontaneous direct-repeat hyper-recombination identified using a high-throughput replica-pinning tec PMID:32265288
- IRC5 (putative ATPase): null, homozygous diploid, competitive growth PMID:18085829
- EFT1: null, systematic mutation set, spontaneous direct-repeat hyper-recombination identified using a high-throughput replica-pinning tec PMID:32265288
- YDL162C: null, classical genetics, spontaneous direct-repeat hyper-recombination, identified using classical patch and replica-plating  PMID:32265288
- ELG1: null, classical genetics, increase in direct repeat recombination; 7 fold PMID:12912927; null, homozygous diploid, competitive growth PMID:18085829; null, homozygous diploid, large-scale survey PMID:18085829; 2 more
- CST6: overexpression, classical genetics, elevated mitotic recombination frequency; 6-fold PMID:10454593
- YRB1: overexpression, classical genetics, elevated mitotic recombination frequency; 40-fold PMID:10454593
- RGS2: null, systematic mutation set, spontaneous direct-repeat hyper-recombination identified using a high-throughput replica-pinning tec PMID:32265288
- DFG16: null, classical genetics, spontaneous direct-repeat hyper-recombination, identified using classical patch and replica-plating  PMID:32265288
- FSH1: null, systematic mutation set, spontaneous direct-repeat hyper-recombination identified using a high-throughput replica-pinning tec PMID:32265288
- SPR1: null, systematic mutation set, spontaneous direct-repeat hyper-recombination identified using a high-throughput replica-pinning tec PMID:32265288
- SRS2: null, classical genetics PMID:1849857
- POM152: null, homozygous diploid, competitive growth PMID:18085829; null, homozygous diploid, large-scale survey PMID:18085829
- YJR124C: null, systematic mutation set, spontaneous direct-repeat hyper-recombination identified using a high-throughput replica-pinning tec PMID:32265288
- NFI1: null, systematic mutation set, spontaneous direct-repeat hyper-recombination identified using a high-throughput replica-pinning tec PMID:32265288
- CDC8: conditional, homozygous diploid, permissive temperature (28°C) PMID:3894160
- YLR279W: null, systematic mutation set, spontaneous direct-repeat hyper-recombination identified using a high-throughput replica-pinning tec PMID:32265288
- DDR2: null, homozygous diploid, competitive growth PMID:18085829
- CSM3: null, classical genetics, spontaneous direct-repeat hyper-recombination, identified using classical patch and replica-plating  PMID:32265288
- IRC4: null, homozygous diploid, competitive growth PMID:18085829
- KGD4: null, homozygous diploid, competitive growth PMID:18085829
- IRC11: null, homozygous diploid, competitive growth PMID:18085829
- CDC14: conditional, homozygous diploid, permissive temperature (29°C) PMID:3894160
- POL3: null, homozygous diploid, permissive temperature (30°C) PMID:3894160; reduction of function, classical genetics, 2.5-fold increase using an assay that measures unequal sister chromatid recombination; results from  PMID:36833317
- HNT3: null, classical genetics PMID:20399152
- SKN7: null, classical genetics, spontaneous direct-repeat hyper-recombination, identified using classical patch and replica-plating  PMID:32265288
- MRP35: null, systematic mutation set, spontaneous direct-repeat hyper-recombination identified using a high-throughput replica-pinning tec PMID:32265288
- POL1: conditional, classical genetics, semi-permissive temperature, 10 to 30-fold increase in intrachomosomal gene conversion and pop-our recombination using a heteroal PMID:2199334; conditional, homozygous diploid, permissive temperature (32°C) PMID:3894160; repressible, homozygous diploid, increased mitotic rDNA recombination PMID:18584028
- YGR117C (uncharacterized protein): null, systematic mutation set, spontaneous direct-repeat hyper-recombination identified using a high-throughput replica-pinning tec PMID:32265288
- DIA2: null, systematic mutation set, spontaneous direct-repeat hyper-recombination identified using a high-throughput replica-pinning tec PMID:32265288
- IRC16: null, homozygous diploid, competitive growth PMID:18085829
- YFH1: null, classical genetics, spontaneous sister chromatid recombination rate increased by 6-fold PMID:12019217
- CHL4: null, classical genetics, spontaneous direct-repeat hyper-recombination, identified using classical patch and replica-plating  PMID:32265288
- YOR309C: null, systematic mutation set, spontaneous direct-repeat hyper-recombination identified using a high-throughput replica-pinning tec PMID:32265288
- TOP3: null, classical genetics, spontaneous direct-repeat hyper-recombination, identified using classical patch and replica-plating  PMID:32265288
- MCM5: conditional, heterozygous diploid, elevated temperature (37°C) PMID:2044962
- MEC1: reduction of function, classical genetics, increased unequal sister chromatid exhange PMID:18677117
- MCM7: conditional, homozygous diploid, elevated temperature (37°C) PMID:2044962
- SPT6: conditional, classical genetics, permissive temperature (30°C), 7.5-fold increase relative to wt, using an inverted repeat recombination assay PMID:36924499; reduction of function, classical genetics, 3.6-fold increase relative to wt, using an inverted repeat recombination assa1y PMID:36924499; reduction of function, classical genetics, 32-fold increase relative to wt, using an inverted repeat recombination assay PMID:36924499; 1 more
- PCL10: null, systematic mutation set, spontaneous direct-repeat hyper-recombination identified using a high-throughput replica-pinning tec PMID:32265288
- SCO1: null, systematic mutation set, spontaneous direct-repeat hyper-recombination identified using a high-throughput replica-pinning tec PMID:32265288
- CDC13 (telomere-binding protein CDC13): reduction of function, homozygous diploid, permissive temperature (25°C) PMID:3894160
- ULP1: conditional, homozygous diploid, permissive temperature (28°C), spontaneous recombination rates are elevated 20-fold relative to wt, and and UV-induced rates are in PMID:15169880
- COX7: null, systematic mutation set, spontaneous direct-repeat hyper-recombination identified using a high-throughput replica-pinning tec PMID:32265288
- VPS72: null, homozygous diploid, competitive growth PMID:18085829
- MUS81: null, homozygous diploid, competitive growth PMID:18085829
- SIR2 (NAD-dependent histone deacetylase SIR2): null, classical genetics, increased extrachromosomal rDNA circle (ERC) formation due to increased rDNA recombination PMID:22621897
- YOR082C: null, systematic mutation set, spontaneous direct-repeat hyper-recombination identified using a high-throughput replica-pinning tec PMID:32265288
- YJL043W: null, systematic mutation set, spontaneous direct-repeat hyper-recombination identified using a high-throughput replica-pinning tec PMID:32265288
- BIO3: null, systematic mutation set, spontaneous direct-repeat hyper-recombination identified using a high-throughput replica-pinning tec PMID:32265288
- CDC9: conditional, homozygous diploid, permissive temperature (25°C) PMID:3894160
- CDC45: conditional, homozygous diploid, reduced temperature (15°C) PMID:2044962
- HPR1: null, classical genetics PMID:17960421; null, homozygous diploid, competitive growth PMID:18085829; null, homozygous diploid, large-scale survey PMID:18085829
- ALE1: null, systematic mutation set, spontaneous direct-repeat hyper-recombination identified using a high-throughput replica-pinning tec PMID:32265288
- NUP133: null, homozygous diploid, competitive growth PMID:18085829; null, homozygous diploid, large-scale survey PMID:18085829
- IRC19: null, homozygous diploid, competitive growth PMID:18085829
- TOF1: null, classical genetics, spontaneous direct-repeat hyper-recombination, identified using classical patch and replica-plating  PMID:32265288
- DDC1: null, homozygous diploid, competitive growth PMID:18085829; null, systematic mutation set, spontaneous direct-repeat hyper-recombination identified using a high-throughput replica-pinning tec PMID:32265288
- SLX8: null, homozygous diploid, competitive growth PMID:18085829; null, homozygous diploid, large-scale survey PMID:18085829
- YKL091C: null, systematic mutation set, spontaneous direct-repeat hyper-recombination identified using a high-throughput replica-pinning tec PMID:32265288
- RPL23A: null, systematic mutation set, spontaneous direct-repeat hyper-recombination identified using a high-throughput replica-pinning tec PMID:32265288
- RTT109: null, homozygous diploid, competitive growth PMID:18085829
- UTP13 (U3 snoRNA-associated protein UTP13): overexpression, classical genetics, elevated mitotic recombination frequency; 12-fold PMID:10454593
- RAD6 (E2 ubiquitin-conjugating protein RAD6): null, classical genetics, spontaneous direct-repeat hyper-recombination, identified using classical patch and replica-plating  PMID:32265288
- VPS71: null, homozygous diploid, competitive growth PMID:18085829
- DCS2: null, systematic mutation set, spontaneous direct-repeat hyper-recombination identified using a high-throughput replica-pinning tec PMID:32265288
- SUS1: null, classical genetics, increased levels of transcription-dependent hyper-recombination PMID:18667528
- TOF2: overexpression, classical genetics, rDNA recombination PMID:31776241
- SAE2 (ssDNA endodeoxyribonuclease SAE2): null, homozygous diploid, competitive growth PMID:18085829
- IRC8: null, homozygous diploid, competitive growth PMID:18085829; null, homozygous diploid, large-scale survey PMID:18085829
- RTT101: null, homozygous diploid, competitive growth PMID:18085829
- YDR230W: null, systematic mutation set, spontaneous direct-repeat hyper-recombination identified using a high-throughput replica-pinning tec PMID:32265288
- CST9: overexpression, classical genetics, elevated mitotic recombination frequency; 9-fold PMID:10454593
- RAD3: reduction of function, homozygous diploid PMID:3897851; unspecified, classical genetics PMID:2174856; reduction of function, classical genetics PMID:2840336; 1 more
- HMT1: null, classical genetics, increase in intrachromosomal recombination in the rDNA locus PMID:17158743
- RAD27: null, classical genetics, spontaneous direct-repeat hyper-recombination, identified using classical patch and replica-plating  PMID:32265288; null, systematic mutation set, spontaneous direct-repeat hyper-recombination identified using a high-throughput replica-pinning tec PMID:32265288; overexpression, classical genetics, spontaneous recombination levels elevated with a 40-fold increase in direct repeats relative to wt PMID:28704715
- PAP2: null, classical genetics, recombination at the rDNA locus PMID:8647385
- AMN1: overexpression, classical genetics, elevated mitotic recombination frequency; 6-fold PMID:10454593
- RNH202: null, classical genetics, spontaneous direct-repeat hyper-recombination, identified using classical patch and replica-plating  PMID:32265288; null, systematic mutation set, spontaneous direct-repeat hyper-recombination identified using a high-throughput replica-pinning tec PMID:32265288
- RRT14: null, systematic mutation set, spontaneous direct-repeat hyper-recombination identified using a high-throughput replica-pinning tec PMID:32265288
- YJR018W: null, systematic mutation set, spontaneous direct-repeat hyper-recombination identified using a high-throughput replica-pinning tec PMID:32265288
- RAD4: null, classical genetics, spontaneous direct-repeat hyper-recombination, identified using classical patch and replica-plating  PMID:32265288
- MRPL51: null, systematic mutation set, spontaneous direct-repeat hyper-recombination identified using a high-throughput replica-pinning tec PMID:32265288
- RAD2: overexpression, classical genetics, spontaneous recombination levels elevated with a 14-fold increase in direct repeats and a 20-fold in PMID:28704715
- CHL1 (DNA helicase): null, homozygous diploid, increased frequency of spontaneous recombination between homologous chromosomes carrying heteroallel PMID:17222391
- CDC6: conditional, homozygous diploid, permissive temperature (30°C) PMID:3894160
- DAK2: null, homozygous diploid, competitive growth PMID:18085829
- YGL042C: null, systematic mutation set, spontaneous direct-repeat hyper-recombination identified using a high-throughput replica-pinning tec PMID:32265288
- LRS4 (Lrs4p): null, homozygous diploid, competitive growth PMID:18085829
- THO2 (Tho2p): null, classical genetics PMID:17960421
- YAP1: null, classical genetics, spontaneous direct-repeat hyper-recombination, identified using classical patch and replica-plating  PMID:32265288
- APN1: null, classical genetics, spontaneous direct-repeat hyper-recombination, identified using classical patch and replica-plating  PMID:32265288; null, systematic mutation set, spontaneous direct-repeat hyper-recombination identified using a high-throughput replica-pinning tec PMID:32265288
- HST3: null, homozygous diploid, competitive growth PMID:18085829; null, classical genetics, increased extrachromosomal rDNA circle (ERC) formation due to increased rDNA recombination PMID:22621897; null, systematic mutation set, spontaneous direct-repeat hyper-recombination identified using a high-throughput replica-pinning tec PMID:32265288
- DST1 (transcription elongation factor DST1): null, classical genetics, spontaneous direct-repeat hyper-recombination, identified using classical patch and replica-plating  PMID:32265288; null, systematic mutation set, spontaneous direct-repeat hyper-recombination identified using a high-throughput replica-pinning tec PMID:32265288
- RMI1: null, homozygous diploid, competitive growth PMID:18085829; null, homozygous diploid, large-scale survey PMID:18085829; null, classical genetics, spontaneous direct-repeat hyper-recombination, identified using classical patch and replica-plating  PMID:32265288; 1 more
- ABZ2: null, classical genetics, spontaneous direct-repeat hyper-recombination, identified using classical patch and replica-plating  PMID:32265288
- YGL159W: null, systematic mutation set, spontaneous direct-repeat hyper-recombination identified using a high-throughput replica-pinning tec PMID:32265288
- MFT1: null, systematic mutation set, spontaneous direct-repeat hyper-recombination identified using a high-throughput replica-pinning tec PMID:32265288
- MMS1: null, homozygous diploid, competitive growth PMID:18085829
- THP2: null, classical genetics, spontaneous direct-repeat hyper-recombination, identified using classical patch and replica-plating  PMID:32265288
- FUS2 (Fus2p): null, systematic mutation set, spontaneous direct-repeat hyper-recombination identified using a high-throughput replica-pinning tec PMID:32265288
- BUD27: null, homozygous diploid, competitive growth PMID:18085829
- HTA2: null, classical genetics, spontaneous direct-repeat hyper-recombination, identified using classical patch and replica-plating  PMID:32265288
- MMS21: reduction of function, homozygous diploid PMID:24185997
- CTF4: null, homozygous diploid, competitive growth PMID:18085829; null, homozygous diploid, increased frequency of spontaneous recombination between homologous chromosomes carrying heteroallel PMID:17222391
- IRC7: null, homozygous diploid, competitive growth PMID:18085829
- IRC14: null, homozygous diploid, competitive growth PMID:18085829
- YTA7: null, systematic mutation set, spontaneous direct-repeat hyper-recombination identified using a high-throughput replica-pinning tec PMID:32265288
- SPT2 (Spt2p): null, classical genetics, increased intrachromosomal recombination PMID:16449659
- YDL009C: null, systematic mutation set, spontaneous direct-repeat hyper-recombination identified using a high-throughput replica-pinning tec PMID:32265288
- RNH203: null, classical genetics, spontaneous direct-repeat hyper-recombination, identified using classical patch and replica-plating  PMID:32265288; null, systematic mutation set, spontaneous direct-repeat hyper-recombination identified using a high-throughput replica-pinning tec PMID:32265288
- MRP17: null, homozygous diploid, competitive growth PMID:18085829; null, homozygous diploid, large-scale survey PMID:18085829
